Organism: Homo sapiens
Source: miEAA, NPInter mature

microRNAs (38):
hsa-miR-3064-3p hsa-miR-187-3p hsa-miR-3194-5p hsa-miR-3180-3p hsa-miR-491-3p hsa-miR-4500 hsa-miR-517-5p hsa-miR-1292-5p hsa-miR-6504-3p hsa-miR-423-3p hsa-miR-20a-3p hsa-miR-6893-3p hsa-miR-139-3p hsa-miR-519b-3p hsa-miR-106b-3p hsa-miR-662 hsa-miR-3147 hsa-miR-149-3p hsa-miR-106a-3p hsa-miR-519c-3p hsa-miR-370-3p hsa-miR-221-3p hsa-miR-296-3p hsa-miR-93-3p hsa-miR-20b-3p
hsa-miR-2861 hsa-miR-219a-5p hsa-miR-92a-1-5p hsa-miR-3197 hsa-miR-517c-3p hsa-miR-3184-5p hsa-miR-6866-3p hsa-miR-17-3p hsa-miR-519d-3p hsa-miR-331-3p hsa-miR-3196 hsa-miR-526b-3p hsa-miR-519a-3p

microRNA set: GRAMD1A
